Disease: islet cell tumor
Species: Xenopus laevis
Database: Alliance of Genome Resources disease annotations
Description: A pancreatic cancer that is located in the pancreatic islet cells.
Identifier: DOID:1799
Synonyms: endocrine pancreas cancer; islet cell neoplasm; islet cell tumour; islet of Langerhans tumor; malignant pancreatic endocrine tumor; malignant pancreatic endocrine tumour
Parent terms: is a neuroendocrine tumor; is a pancreatic cancer; is a Pancreatic Neoplasms
Child terms with annotated genes: pancreatic endocrine carcinoma (14); non-functioning pancreatic endocrine tumor (3)
Evidence codes: IEA electronic annotation

Associated genes (4):
- atrx.L (ATRX chromatin remodeler L homeolog): marker via orthology, IEA based on ATRX (Hsa)
- atrx.S (ATRX chromatin remodeler S homeolog): marker via orthology, IEA based on ATRX (Hsa)
- cdk4.S (cyclin-dependent kinase 4 S homeolog): marker via orthology, IEA based on CDK4 (Hsa)
- daxx.L (death-associated protein 6 L homeolog): implicated via orthology, IEA based on DAXX (Hsa)

Further genes annotated to more specific terms (15):
- btc.L (betacellulin L homeolog)
- btc.S (betacellulin S homeolog)
- cdk6.L (cyclin-dependent kinase 6 L homeolog)
- cdk6.S (cyclin-dependent kinase 6 S homeolog)
- igf1r.L (insulin like growth factor 1 receptor L homeolog)
- igf1r.S (insulin like growth factor 1 receptor S homeolog)
- men1.L (menin 1 L homeolog)
- met.L (MET proto-oncogene, receptor tyrosine kinase L homeolog)
- met.S (MET proto-oncogene, receptor tyrosine kinase S homeolog)
- mgmt.L (O-6-methylguanine-DNA methyltransferase L homeolog)
- mgmt.S (O-6-methylguanine-DNA methyltransferase S homeolog)
- slc2a2.L (solute carrier family 2 member 2 L homeolog)
- slc2a2.S (solute carrier family 2 member 2 S homeolog)
- sstr4.L (somatostatin receptor 4 L homeolog)
- sstr4.S (somatostatin receptor 4 S homeolog)
